Gene set: endochondral bone morphogenesis
Species: Danio rerio
Database: FishEnrichr library Phenotype GeneRIF
Set type: genes linked to the term through PubMed papers that mention both

Genes (11):
acvr1l, fam20b, wls, atp2b1a, xylt1, wnt5b, wnt9a, kdm6bb, kdm6ba, gpc4, col10a1a
